T-helper 1 type immune response
Homo sapiens, Gene Ontology annotations

An immune response which is associated with resistance to intracellular bacteria, fungi, and protozoa, and pathological conditions such as arthritis, and which is typically orchestrated by the production of particular cytokines by T-helper 1 cells, most notably interferon-gamma, IL-2, and lymphotoxin.

Identifier: GO:0042088
Synonyms: Th1 immune response
Parent terms: is a adaptive immune response based on somatic recombination of immune receptors built from immunoglobulin superfamily domains
Child terms with annotated genes: T-helper 1 cell differentiation (28)
Aspect: biological process
Evidence codes: IBA biological aspect of ancestor; IDA direct assay; IMP mutant phenotype; NAS non-traceable author statement; TAS traceable author statement

Genes annotated directly (6):
- EBI3 (Epstein-Barr virus induced 3): involved in, TAS PMID:14743498
- HLA-DRB1 (major histocompatibility complex, class II, DR beta 1): involved in, IMP PMID:15795121
- IL12B (interleukin 12B): involved in, TAS PMID:1673147
- IL18 (interleukin 18): involved in, IDA PMID:8766574
- IL18BP (interleukin 18 binding protein): involved in, IDA PMID:10023777; IBA
- TLR4 (toll like receptor 4): involved in, NAS PMID:11970998

Further genes annotated to more specific terms (27):
HMGB1, PSMB9, IL18R1, PSMB2, IL10, PSMB1, PSMB3, MTOR, TMEM98, LEF1, IL18RAP, PSMA3, CRACR2A, PSMA5, PSMA7, PSMA6, NFKBIZ, PSMB8, PSMA1, PSMB4, PSMB10, TBX21, SEMA4A, PSMA2, STAT4,
SPN, PSMA4
